LINC00397
Homo sapiens, Enrichr library lncHUB lncRNA Co-Expression

Set type: genes whose expression correlates most with the named gene across public RNA-seq samples
Resource: https://amp.pharm.mssm.edu/lnchub/

Genes (100):
- ZNF527 (zinc finger protein 527)
- USP17L21 (ubiquitin specific peptidase 17 like family member 21)
- TAS2R13 (taste 2 receptor member 13)
- USP17L27 (ubiquitin specific peptidase 17 like family member 27)
- OR8D2 (olfactory receptor family 8 subfamily D member 2)
- DSPP (dentin sialophosphoprotein)
- BRWD3 (bromodomain and WD repeat domain containing 3)
- ANKRD36C (ankyrin repeat domain 36C)
- USP17L15 (ubiquitin specific peptidase 17 like family member 15)
- SPINT4 (serine peptidase inhibitor, Kunitz type 4)
- KDM7A (lysine demethylase 7A)
- DNAH14 (dynein axonemal heavy chain 14)
- WDR74 (WD repeat domain 74)
- USP17L24 (ubiquitin specific peptidase 17 like family member 24)
- BOLL (boule RNA binding protein)
- SPATA31G1 (SPATA31 subfamily G member 1)
- ARL13A (ARF like GTPase 13A)
- SPATA12 (spermatogenesis associated 12)
- ZNF460 (zinc finger protein 460)
- ANKRD61 (ankyrin repeat domain 61)
- ACTR3C (actin related protein 3C)
- ZNF451 (zinc finger protein 451)
- PLEKHA3 (pleckstrin homology domain containing A3)
- GLIPR1L1 (GLIPR1 like 1)
- RC3H1 (ring finger and CCCH-type domains 1)
- USP17L17 (ubiquitin specific peptidase 17 like family member 17)
- TYW5 (tRNA-yW synthesizing protein 5)
- TAS2R4 (taste 2 receptor member 4)
- ANKRD36 (ankyrin repeat domain 36)
- ZNF283 (zinc finger protein 283)
- HAPSTR1 (HUWE1 associated protein modifying stress responses)
- USP17L12 (ubiquitin specific peptidase 17 like family member 12)
- BLID (BH3-like motif containing, cell death inducer)
- MTRNR2L4 (MT-RNR2 like 4 (pseudogene))
- FSIP2 (fibrous sheath interacting protein 2)
- WFDC13 (WAP four-disulfide core domain 13)
- GPR52 (G protein-coupled receptor 52)
- ZNF678 (zinc finger protein 678)
- GPR82 (G protein-coupled receptor 82)
- SLITRK5 (SLIT and NTRK like family member 5)
- CDR1 (cerebellar degeneration related 1)
- TAS2R39 (taste 2 receptor member 39)
- ZNF841 (zinc finger protein 841)
- USP17L22 (ubiquitin specific peptidase 17 like family member 22)
- ZNF793 (zinc finger protein 793)
- RPS6KA3 (ribosomal protein S6 kinase A3)
- CCDC7 (coiled-coil domain containing 7)
- DIP2C-AS1 (DIP2C antisense RNA 1)
- OR2AE1 (olfactory receptor family 2 subfamily AE member 1)
- LCOR (ligand dependent nuclear receptor corepressor)
- USP17L19 (ubiquitin specific peptidase 17 like family member 19)
- INO80D (INO80 complex subunit D)
- USP17L13 (ubiquitin specific peptidase 17 like family member 13)
- USP45 (ubiquitin specific peptidase 45)
- USP17L30 (ubiquitin specific peptidase 17 like family member 30)
- VMA21 (vacuolar ATPase assembly factor VMA21)
- ZNF81 (zinc finger protein 81)
- ADAM32 (ADAM metallopeptidase domain 32)
- CD200R1L (CD200 receptor 1 like)
- PUS7L (pseudouridine synthase 7 like)
- MAP3K2 (mitogen-activated protein kinase kinase kinase 2)
- SUMO4 (small ubiquitin like modifier 4)
- ADAM20 (ADAM metallopeptidase domain 20)
- UBN2 (ubinuclein 2)
- OR2AG1 (olfactory receptor family 2 subfamily AG member 1)
- ZNF124 (zinc finger protein 124)
- USP17L10 (ubiquitin specific peptidase 17 like family member 10)
- TXNDC8 (thioredoxin domain containing 8)
- USP17L29 (ubiquitin specific peptidase 17 like family member 29)
- USP17L20 (ubiquitin specific peptidase 17 like family member 20)
- ANKRD36B (ankyrin repeat domain 36B)
- ZNF891 (zinc finger protein 891)
- TAS2R3 (taste 2 receptor member 3)
- USP17L11 (ubiquitin specific peptidase 17 like family member 11)
- NFAT5 (nuclear factor of activated T cells 5)
- TAS2R30 (taste 2 receptor member 30)
- SPDYE5 (speedy/RINGO cell cycle regulator family member E5)
- RBM41 (RNA binding motif protein 41)
- OR10A5 (olfactory receptor family 10 subfamily A member 5)
- NEBL (nebulette)
- OR10A2 (olfactory receptor family 10 subfamily A member 2)
- SPIN2A (spindlin family member 2A)
- USP17L25 (ubiquitin specific peptidase 17 like family member 25)
- PRSS48 (serine protease 48)
- GDAP2 (ganglioside induced differentiation associated protein 2)
- PBOV1 (prostate and breast cancer overexpressed 1)
- RLIM (ring finger protein, LIM domain interacting)
- KCNRG (potassium channel regulator)
- ZNF724 (zinc finger protein 724)
- ZNF674 (zinc finger protein 674)
- POU5F2 (POU domain class 5, transcription factor 2)
- RO60 (Ro60, Y RNA binding protein)
- USP17L28 (ubiquitin specific peptidase 17 like family member 28)
- GCNT7 (glucosaminyl (N-acetyl) transferase family member 7)
- OR1J1 (olfactory receptor family 1 subfamily J member 1)
- OCLM
- SHPRH (SNF2 histone linker PHD RING helicase)
- GJA9 (gap junction protein alpha 9)
- SFT2D2 (SFT2 domain containing 2)
- ZNF571 (zinc finger protein 571)
